Disease: syndromic X-linked mental retardation 35
Species: Rattus norvegicus
Database: Alliance of Genome Resources disease annotations
Description: A syndromic X-linked intellectual disability that has material basis in mutation in the RPL10 gene on chromosome Xq28.
Identifier: DOID:0080241
Synonyms: INTELLECTUAL DEVELOPMENTAL DISORDER, X-LINKED, SYNDROMIC 35; INTELLECTUAL DISABILITY, X-LINKED, SYNDROMIC, 35; MRXS35; syndromic X-linked intellectual developmental disorder 35; syndromic X-linked intellectual disability 35
Parent terms: is a syndromic X-linked intellectual disability; is a X-linked recessive disease
Evidence codes: IEA electronic annotation

Associated genes (2):
- Rpl10 (ribosomal protein L10): implicated via orthology, IEA based on RPL10 (Hsa)
- Rpl10-ps14 (ribosomal protein L10, pseudogene 14): implicated via orthology, IEA based on RPL10 (Hsa)
